# regulation of cell shape

Organism: Canis lupus familiaris
Source: Gene Ontology annotations
Aspect: biological process
Evidence codes: IBA biological aspect of ancestor; IEA electronic annotation; ISS sequence or structural similarity

Any process that modulates the surface configuration of a cell.

Genes annotated directly (5):
- CCL3 (chemokine (C-C motif) ligand 3): involved in, ISS
- DNMBP (dynamin binding protein): involved in, IEA; ISS
- ERMN (ermin): involved in, IEA; IBA
- KIT (KIT proto-oncogene, receptor tyrosine kinase): involved in, ISS; IEA
- VEGFA (vascular endothelial growth factor A): involved in, ISS

Genes annotated directly: involved in, IEA (40):
- ANXA1 (annexin A1)
- ARAP1 (ArfGAP with RhoGAP domain, ankyrin repeat and PH domain 1)
- ARHGAP18 (Rho GTPase activating protein 18)
- BRWD1 (bromodomain and WD repeat domain containing 1)
- BRWD3 (bromodomain and WD repeat domain containing 3)
- CCL13 (chemokine (C-C motif) ligand 13)
- CDC42EP4 (CDC42 effector protein 4)
- CSF1R (colony stimulating factor 1 receptor)
- DAPK3 (death associated protein kinase 3)
- DLG1 (discs large MAGUK scaffold protein 1)
- DMTN (dematin actin binding protein)
- FES (FES proto-oncogene, tyrosine kinase)
- FGD1 (FYVE, RhoGEF and PH domain containing 1)
- FGR (FGR proto-oncogene, Src family tyrosine kinase)
- FMNL1 (formin like 1)
- FMNL2 (formin like 2)
- FMNL3 (formin like 3)
- HCK (HCK proto-oncogene, Src family tyrosine kinase)
- HEXB (hexosaminidase subunit beta)
- LPAR1 (lysophosphatidic acid receptor 1)
- MYH10 (myosin heavy chain 10)
- MYO10 (myosin X)
- NHERF1 (NHERF family PDZ scaffold protein 1)
- P2RY1 (purinergic receptor P2Y1)
- PALM (paralemmin)
- PALM2AKAP2 (PALM2 and AKAP2 fusion)
- PALM3 (paralemmin 3)
- PALMD (palmdelphin)
- PEAK3 (PEAK family member 3)
- PHIP (pleckstrin homology domain interacting protein)
- PLXNB2 (plexin B2)
- PLXNB3 (plexin B3)
- POPDC1 (popeye domain cAMP effector 1)
- PTK2B (protein tyrosine kinase 2 beta)
- SEMA3E (semaphorin 3E)
- SEMA4A (semaphorin 4A)
- SYNE3 (spectrin repeat containing nuclear envelope family member 3)
- TAOK2 (TAO kinase 2)
- TBCCD1 (TBCC domain containing 1)
- VIL1 (villin 1)

Genes annotated directly: involved in, IBA; IEA (10):
- CDC42EP1 (CDC42 effector protein 1)
- MYH14 (myosin heavy chain 14)
- CDC42EP5 (CDC42 effector protein 5)
- CDC42EP2 (CDC42 effector protein 2)
- PLXND1 (plexin D1)
- FAM171A1 (family with sequence similarity 171 member A1)
- PLXNC1 (plexin C1)
- EZR (ezrin)
- PLXNB1 (plexin B1)
- CDC42EP3 (CDC42 effector protein 3)

Genes annotated directly: involved in, IBA (8):
- RAC2 (Rac family small GTPase 2)
- NF2 (NF2, moesin-ezrin-radixin like (MERLIN) tumor suppressor)
- RDX (radixin)
- RHOG2 (RHOG family member 2)
- RHOBTB1 (Rho related BTB domain containing 1)
- RAC1 (Rac family small GTPase 1)
- RHOG (ras homolog family member G)
- RAC3 (Rac family small GTPase 3)

Further genes annotated to more specific terms (3):
PARVA, PARVB, PARVG

Identifier: GO:0008360
Parent terms: is a regulation of cell morphogenesis; is a regulation of biological quality
Child terms with annotated genes: establishment or maintenance of cell polarity regulating cell shape (3)
